microRNA set: CLCF1
Species: Homo sapiens
Database: miEAA, NPInter mature

microRNAs (9):
- hsa-miR-1227-3p
- hsa-miR-3151-5p
- hsa-miR-3158-3p
- hsa-miR-4290
- hsa-miR-449a
- hsa-miR-449b-3p
- hsa-miR-449c-3p
- hsa-miR-486-3p
- hsa-miR-593-3p
